microRNA set: AKAP9
Species: Homo sapiens
Database: miEAA, miRTarBase mature

microRNAs (2):
hsa-miR-192-5p, hsa-miR-21-5p
